Gene set: sirt4
Organism: Homo sapiens
Source: Harmonizome dataset GeneRIF Biological Term Annotations
Set type: biological term
Association: gene-biological term associations from literature-supported statements describing functions of genes
Measurement: association by literature curation
sirtuin 4. This gene encodes a member of the sirtuin family of proteins, homologs to the yeast Sir2 protein. Members of the sirtuin family are characterized by a sirtuin core domain and grouped into four classes. The functions of human sirtuins have not yet been determined; however, yeast sirtuin proteins are known to regulate epigenetic gene silencing and suppress recombination of rDNA. Studies suggest that the human sirtuins may function as intracellular regulatory proteins with mono-ADP-ribosyltransferase activity. The protein encoded by this gene is included in class IV of the sirtuin family. [provided by RefSeq, Jul 2008] (NCBI Entrez Gene Database, 23409)

Genes (5):
- SIRT4 (sirtuin 4)
- SIRT1 (sirtuin 1)
- SLC25A5 (solute carrier family 25 member 5)
- MYC (MYC proto-oncogene, bHLH transcription factor)
- NAMPT (nicotinamide phosphoribosyltransferase)
